# UBE2V2

Organism: Homo sapiens
Source: Harmonizome dataset Pathway Commons Protein-Protein Interactions
Set type: interacting protein
Association: protein-protein associations from low-throughput or high-throughput protein-protein interaction data
Measurement: association by data aggregation

ubiquitin-conjugating enzyme E2 variant 2. Ubiquitin-conjugating enzyme E2 variant proteins constitute a distinct subfamily within the E2 protein family. They have sequence similarity to other ubiquitin-conjugating enzymes but lack the conserved cysteine residue that is critical for the catalytic activity of E2s. The protein encoded by this gene also shares homology with ubiquitin-conjugating enzyme E2 variant 1 and yeast MMS2 gene product. It may be involved in the differentiation of monocytes and enterocytes. [provided by RefSeq, Jul 2008] (NCBI Entrez Gene Database, 7336)

Genes (62):
ATP6V1B2, BCL10, CD2BP2, CPLX1, DZIP3, EGFR, EIF1B, HLTF, IGSF21, ITCH, LRIF1, MALSU1, MDM2, MKRN3, MOB4, OTUB1, PCNA, RAD18, RAD23B, RIF1, RNF11, RNF144A, RNF2, RNF8, RPS21,
SEC23A, SHPRH, SIAH1, SMURF1, SMURF2, SNTA1, STUB1, SUV39H2, TRAF2, TRAF6, TRIM32, TRIM5, TTC9C, TTLL12, UBC, UBE2B, UBE2L3, UBE2N, UBE2V1, UBE3A, UBE3B, UBE3C, UBXN1, UBXN7, UFM1,
USP14, USP34, USP9X, VPS26A, WWP1, WWP2, XIAP, ZFYVE19, ZNRD2, ZNRF1, ZRANB2, ZYX

Link: http://www.ncbi.nlm.nih.gov/gene/7336
